Organism: Homo sapiens
Source: DisGeNET, all sources
Class: Finding

Score 0.1 to 0.3 (18):
- TPP1 (tripeptidyl peptidase 1)
- EEF2 (eukaryotic translation elongation factor 2)
- FGF14 (fibroblast growth factor 14)
- ITPR1 (inositol 1,4,5-trisphosphate receptor type 1)
- ATXN3 (ataxin 3)
- MRE11 (MRE11 double strand break repair nuclease)
- PEX10 (peroxisomal biogenesis factor 10)
- ATXN1 (ataxin 1)
- ATXN2 (ataxin 2)
- ATXN8OS (ATXN8 opposite strand lncRNA)
- SPTBN2 (spectrin beta, non-erythrocytic 2)
- MFN2 (mitofusin 2)
- AFG3L2 (AFG3 like matrix AAA peptidase subunit 2)
- SYNE1 (spectrin repeat containing nuclear envelope protein 1)
- ANO10 (anoctamin 10)
- SCYL1 (SCY1 like pseudokinase 1)
- TGM6 (transglutaminase 6)
- ATXN8 (ataxin 8)

Disease: Dysmetric saccades
UMLS: C1836392
